Thonzylamine H1-Antihistamine Action
Rattus norvegicus, PathWhiz, Enrichment Map gene sets

Identifier: PW059696
Note: members projected from human orthologs

Genes (7):
Gnaq, Prkcb, Hrh1, Gnb1, Itpr1, Plcb1, Nfkb1
